glucuronosyltransferase activity (GO:0015020)
Homo sapiens, miEAA, GO Annotations indirect mature

microRNAs (192):
hsa-miR-3133, hsa-miR-4436b-5p, hsa-miR-10b-5p, hsa-miR-4654, hsa-miR-204-3p, hsa-miR-6792-3p, hsa-miR-223-5p, hsa-miR-4704-5p, hsa-miR-7843-5p, hsa-miR-654-3p, hsa-miR-1248, hsa-miR-424-5p, hsa-miR-646, hsa-miR-3663-3p, hsa-miR-494-3p, hsa-miR-4281, hsa-miR-26b-5p, hsa-miR-765, hsa-miR-4668-5p, hsa-miR-890, hsa-miR-6810-5p, hsa-miR-335-5p, hsa-miR-190a-3p, hsa-miR-362-3p, hsa-miR-548f-5p,
hsa-miR-4632-5p, hsa-miR-4645-3p, hsa-miR-548aj-5p, hsa-miR-4648, hsa-miR-3170, hsa-miR-4725-3p, hsa-miR-3620-3p, hsa-miR-134-3p, hsa-miR-501-3p, hsa-miR-6875-3p, hsa-miR-4693-5p, hsa-miR-211-5p, hsa-miR-1250-3p, hsa-miR-8068, hsa-miR-216b-5p, hsa-miR-6778-5p, hsa-miR-627-3p, hsa-miR-513b-5p, hsa-miR-4282, hsa-miR-1238-3p, hsa-miR-3153, hsa-miR-4789-5p, hsa-miR-193b-5p, hsa-miR-329-3p, hsa-miR-376c-3p,
hsa-miR-219b-3p, hsa-miR-129-5p, hsa-miR-2110, hsa-miR-1277-5p, hsa-miR-4753-3p, hsa-miR-195-5p, hsa-miR-133a-3p, hsa-miR-4271, hsa-miR-218-5p, hsa-miR-375-3p, hsa-miR-433-3p, hsa-miR-2117, hsa-miR-199b-5p, hsa-miR-4747-5p, hsa-miR-665, hsa-miR-6871-3p, hsa-miR-4273, hsa-miR-877-5p, hsa-miR-6753-5p, hsa-miR-512-5p, hsa-miR-7156-5p, hsa-miR-18a-5p, hsa-miR-3667-3p, hsa-miR-6838-5p, hsa-miR-8066,
hsa-miR-6879-5p, hsa-miR-186-5p, hsa-miR-3149, hsa-miR-502-3p, hsa-miR-3185, hsa-miR-4685-5p, hsa-miR-4255, hsa-miR-503-5p, hsa-miR-4318, hsa-miR-5003-5p, hsa-miR-6763-5p, hsa-miR-6855-5p, hsa-miR-567, hsa-miR-199a-5p, hsa-miR-204-5p, hsa-miR-450a-2-3p, hsa-miR-6837-5p, hsa-miR-5196-5p, hsa-miR-1825, hsa-miR-203a-3p, hsa-miR-5690, hsa-miR-124-5p, hsa-miR-500a-3p, hsa-miR-510-3p, hsa-miR-3129-3p,
hsa-miR-656-3p, hsa-miR-3156-5p, hsa-let-7f-5p, hsa-miR-4272, hsa-miR-6749-3p, hsa-miR-4802-3p, hsa-miR-6804-3p, hsa-miR-4446-5p, hsa-miR-5584-3p, hsa-miR-3150a-3p, hsa-miR-4769-5p, hsa-miR-6733-5p, hsa-miR-4643, hsa-miR-6890-5p, hsa-miR-3925-3p, hsa-miR-4477a, hsa-miR-15a-5p, hsa-miR-1304-3p, hsa-miR-16-5p, hsa-miR-3941, hsa-miR-6780b-5p, hsa-miR-548x-5p, hsa-miR-670-3p, hsa-miR-7161-5p, hsa-miR-297,
hsa-miR-5583-5p, hsa-miR-6509-3p, hsa-miR-603, hsa-miR-8485, hsa-miR-4762-5p, hsa-miR-1229-3p, hsa-miR-4691-5p, hsa-miR-6739-5p, hsa-miR-6077, hsa-miR-1287-3p, hsa-miR-6859-3p, hsa-miR-126-5p, hsa-miR-5088-3p, hsa-miR-7114-5p, hsa-miR-4755-5p, hsa-miR-4786-3p, hsa-miR-511-3p, hsa-miR-623, hsa-miR-4436b-3p, hsa-miR-4778-3p, hsa-miR-409-3p, hsa-miR-101-3p, hsa-miR-6124, hsa-miR-1233-5p, hsa-miR-130b-5p,
hsa-miR-7977, hsa-miR-4709-3p, hsa-miR-4524a-5p, hsa-miR-34a-5p, hsa-miR-5011-5p, hsa-miR-2278, hsa-miR-548g-5p, hsa-miR-6715b-3p, hsa-miR-5006-3p, hsa-miR-124-3p, hsa-miR-541-5p, hsa-miR-6735-5p, hsa-miR-320a-3p, hsa-miR-548u, hsa-miR-216a-5p, hsa-miR-4646-5p, hsa-miR-181a-5p, hsa-miR-497-5p, hsa-miR-142-3p, hsa-miR-141-5p, hsa-miR-153-5p, hsa-miR-568, hsa-miR-6867-5p, hsa-miR-616-3p, hsa-miR-510-5p,
hsa-miR-6846-3p, hsa-miR-15b-5p, hsa-miR-4680-3p, hsa-miR-574-5p, hsa-miR-4455, hsa-miR-548p, hsa-miR-892a, hsa-miR-6832-3p, hsa-miR-6857-5p, hsa-miR-498-5p, hsa-miR-4524b-5p, hsa-miR-10a-5p, hsa-miR-219a-2-3p, hsa-miR-513a-5p, hsa-miR-2392, hsa-miR-6074, hsa-miR-6734-3p
